Rapp-Hodgkin syndrome
Drosophila melanogaster, Alliance of Genome Resources disease annotations

An ectodermal dysplasia characterized by abnormal development of ectodermal tissues including the skin, hair, nails, teeth and sweat glands and anhidrotic ectodermal dysplasia with cleft lip/palate.

Identifier: DOID:0060330
Synonyms: anhidrotic ectodermal dysplasia with cleft lip/palate; ectodermal dysplasia, Rapp-Hodgkin type; ectodermal dysplasia syndrome, Rapp-Hodgkin type; RHS
Parent terms: is a autosomal dominant disease; is a ectodermal dysplasia; is a syndrome; is a cleft palate; is a cleft lip
Evidence codes: IEA electronic annotation

Associated genes (1):
- p53 (p53): implicated via orthology, IEA based on TP63 (Hsa)
